Human immunodeficiency virus Negative factor (HIV nef)
Therapeutic Target Database, clinical trial target

Gene: HIV nef
Synonyms: nef; Nef protein; F-protein; 3'ORF; 27 kDa protein
Class: Lentivirus primate group Nef
Function: Extracellular Nef protein targets CD4(+) T-lymphocytes for apoptosis by interacting with CXCR4 surface receptors.

Drugs by highest clinical status
Phase 2: LIPO-5; F4co vaccine
Phase 1/2: Ad35-GRIN
Phase 1: Ad35-GRIN/ENV
Discontinued in Phase 2: GSK-732461
Investigative: MYRISTIC ACID (inhibitor)
